erythrocyte maturation
Danio rerio, ZFIN single-gene phenotypes, by affected structure or process

A developmental process, independent of morphogenetic (shape) change, that is required for an erythrocyte to attain its fully functional state.

Identifier: GO:0043249
Synonyms: RBC maturation; red blood cell maturation
Parent terms: is a cell maturation; part of erythrocyte development
Child terms with annotated genes: nucleate erythrocyte maturation (2)
Aspect: biological process

Genes whose perturbation gives this phenotype (20):
- adnp2a (ADNP homeobox 2a): (disrupted) WT + MO1-adnp2a ZDB-PUB-121019-39; (decreased process quality) WT + MO1-adnp2a ZDB-PUB-121019-39
- adnp2b (ADNP homeobox 2b): (decreased process quality) WT + MO1-adnp2b ZDB-PUB-121019-39; (decreased process quality) WT + MO2-adnp2b ZDB-PUB-121019-39
- adnpa (activity dependent neuroprotector homeobox a): (decreased process quality) WT + MO1-adnpa ZDB-PUB-121019-39
- adnpb (activity dependent neuroprotector homeobox b): (decreased process quality) WT + MO1-adnpb ZDB-PUB-121019-39
- ago2 (argonaute RISC catalytic component 2): (delayed) ago2<ya100/ya100> ZDB-PUB-110701-1
- bdh2 (3-hydroxybutyrate dehydrogenase 2): (decreased occurrence) WT + MO1-bdh2 ZDB-PUB-160302-7; (delayed) WT + MO1-bdh2 ZDB-PUB-160302-7
- dre-mir-451a (microRNA 451a): (delayed) AB + MO2-dre-mir-451a ZDB-PUB-081022-20
- drll.3 (draculin-like, tandem duplicate 3): (decreased occurrence) sd2Tg + MO1-drll.3 ZDB-PUB-140724-10
- eif1axb (eukaryotic translation initiation factor 1A X-linked b): (decreased occurrence) AB/C32 + MO1-eif1axb ZDB-PUB-150529-4
- epb41b (erythrocyte membrane protein band 4.1b): (arrested) epb41b<tm303c/tm303c> (AB) ZDB-PUB-021029-1
- gon4lb (gon-4 like b): (disrupted) gon4lb<sq3/sq3> ZDB-PUB-070330-17
- ints5 (integrator complex subunit 5): (arrested) WT + MO1-ints5 + MO2-ints5 ZDB-PUB-090720-1
- klf3 (KLF transcription factor 3): (arrested) WT + MO1-klf3 ZDB-PUB-150528-4; (decreased process quality) WT + MO1-klf3 ZDB-PUB-150528-4
- klf6a (KLF transcription factor 6a): (arrested) WT + MO1-klf6a ZDB-PUB-150528-4
- mnr: (delayed) mnr<gl9> ZDB-PUB-081022-20
- paw: (process quality) paw<m416/m416> (AB) ZDB-PUB-970210-26
- rpl18 (ribosomal protein L18): (disrupted) rpl18<zf3219/+> (TU) ZDB-PUB-200222-2; (disrupted) rpl18<zf3219/zf3219> (TU) ZDB-PUB-200222-2
- rps14 (ribosomal protein S14): (decreased occurrence) rps14<zf626/zf626> (AB) ZDB-PUB-160525-11; (decreased occurrence) rps14<zf626/zf626>; cz3325Tg ZDB-PUB-160525-11
- slc25a37 (solute carrier family 25 member 37): (arrested) slc25a37<t23027/t23027> ZDB-PUB-060313-13; (arrested) slc25a37<tq223/tq223> ZDB-PUB-060313-13; (arrested) slc25a37<tm130d/tm130d> ZDB-PUB-060313-13; 3 more
- sti: (process quality) sti<m232/m232> (AB) ZDB-PUB-970210-26

Further genes annotated to more specific terms (2):
- gata1a (GATA binding protein 1a)
- rpl11 (ribosomal protein L11)
